Disease: X-linked cleft palate with or without ankyloglossia
Species: Homo sapiens
Database: Rat Genome Database disease ontology annotations
Description: A cleft palate that has material basis in mutation in the TBX22 gene on chromosome Xq21.
Identifier: DOID:0060613
Synonyms: CPX; X-linked cleft palate; X-linked cleft palate and ankyloglossia
Parent terms: is a X-linked monogenic disease; is a cleft palate
Evidence codes: EXP inferred from experiment; IAGP association of genotype and phenotype; ISS sequence or structural similarity

Genes annotated directly (1):
- TBX22 (T-box transcription factor 22): EXP from CTD; IAGP from ClinVar; IAGP from OMIM; 3 more
